Organism: Mus musculus
Source: miEAA, GO Annotations indirect mature

microRNAs (8):
- mmu-miR-9-5p
- mmu-miR-24-3p
- mmu-miR-34b-5p
- mmu-miR-5125
- mmu-miR-1971
- mmu-miR-1981-5p
- mmu-miR-3110-5p
- mmu-miR-541-5p

microRNA set: positive regulation of unsaturated fatty acid biosynthetic process (GO:2001280)
